Organism: Homo sapiens
Source: MSigDB 2026.2.Hs, GO biological process

Members (51):
DNHD1, DNALI1, SPEF2, CFAP47, ARMC12, RSPH6A, CCDC38, TPGS1, CFAP69, DNAH12, CFAP97D1, GK2, TTLL5, CFAP58, TTLL1, KLC3, CEP128, DNAH7, PFN4, TTC12, ARMC2, ZMYND12, VDAC3, DRC7, FSIP2,
CFAP65, DZIP1, CFAP20, IFT81, MEIG1, DNAH1, CEP131, BBS2, LRRC46, MNS1, CFAP54, CFAP61, CFAP157, YIF1B, CCDC146, CFAP206, NSUN7, DRC9, TBC1D21, CFAP53, MYCBPAP, BBOF1, CCDC181, DNAH3, CFAP43,
CFAP44

Gene set: GOBP_SPERM_FLAGELLUM_ASSEMBLY
sperm flagellum assembly
Exact source: GO:0120316
